Organism: Rattus norvegicus
Source: Alliance of Genome Resources disease annotations
Evidence codes: IEA electronic annotation

Associated genes (1):
- Lrrc8a (leucine rich repeat containing 8 VRAC subunit A): implicated via orthology, IEA based on LRRC8A (Hsa)

Disease: agammaglobulinemia 5
An agammaglobulinemia that has material basis in heterozygous mutation in the LRRC8A gene on chromosome 9q34.
Identifier: DOID:0080588
Synonyms: AGM5; autosomal dominant agammaglobulinemia 5; autosomal dominant agammaglobulinemia due to LRRC8A defect
Parent terms: is a autosomal dominant disease; is a agammaglobulinemia
